# increased protein localization to nucleus during vegetative growth

Organism: Schizosaccharomyces pombe
Source: PomBase single-locus phenotype annotations

A cell phenotype observed in the vegetative growth phase of the life cycle in which the localization of a protein to the nucleus is increased.

Genes whose perturbation gives this phenotype (32):
- trr1 (thioredoxin reductase Trr1): trr1delta (deletion, microscopy) PMID:24268782; trr1delta (deletion, microscopy) PMID:22344694
- pim1 (RCC1 family Ran GEF): pim1-d1 (unknown, Not assayed or wild type, microscopy) PMID:25963819
- ccr1 (NADPH--hemoprotein reductase): ccr1delta (deletion, cell growth assay) PMID:32571823
- rst2 (DNA-binding transcription factor, glucose starvation sensing, Rst2): rst2-M3 (amino_acid_mutation, Not assayed or wild type, microscopy) PMID:11739717
- cdc13 (G2/M B-type cyclin Cdc13): cdc13+ (wild_type, Overexpression, microscopy) PMID:26527280
- crm1 (karyopherin/importin beta family nuclear export signal receptor Crm1): crm1-1R (unknown, Not assayed or wild type, microscopy) PMID:10329722
- rgf1 (RhoGEF family guanine nucleotide exchange factor Rgf1): rgf1-deltaDEP (partial_amino_acid_deletion, Not assayed or wild type, microscopy) PMID:24478458; rgf1-deltaNterm (partial_amino_acid_deletion, Not assayed or wild type, microscopy) PMID:24478458
- pka1 (cAMP-dependent protein kinase catalytic subunit Pka1): pka1delta (deletion, microscopy) PMID:11739717; pka1delta (deletion, microscopy) PMID:34086083
- bgs1 (primary septum and spore wall linear 1,3-beta-glucan synthase catalytic subunit Bgs1): cps1-191 (unknown, Not assayed or wild type, microscopy) PMID:12791993
- hba1 (Ran GTPase-binding protein Hba1): hba1delta (deletion, microscopy) PMID:22344694
- apm1 (AP-1 complex subunit mu): apm1delta (deletion, microscopy) PMID:17287531
- cut8 (nuclear proteasome tethering factor Cut8): cut8+ (wild_type, Overexpression, microscopy) PMID:26527280
- sre1 (transcription factor Sre1): sre1-N (partial_amino_acid_deletion, Not assayed or wild type, microscopy) PMID:21481773
- atf1 (Atf-CREB family transcription factor Atf1): atf1+ (wild_type, Overexpression, microscopy) PMID:24728197
- pap1 (DNA-binding transcription factor, oxidative stress-responsive Pap1/Caf3): pap1deltaCRD (partial_amino_acid_deletion, Not assayed or wild type, microscopy) PMID:10329722; pap1-C523D (amino_acid_mutation, Not assayed or wild type, microscopy) PMID:22344694
- ago1 (argonaute): ago1delta (deletion, microscopy) PMID:40063661
- mcm5 (MCM DNA helicase complex subunit Mcm5): nda4-108 (amino_acid_mutation, Not assayed or wild type, microscopy) PMID:8838655
- clr4 (histone lysine H3-K9 methyltransferase (Suv39) Clr4): clr4delta (deletion, microscopy) PMID:40063661
- sbp1 (Ran GTPase-binding protein Sbp1): sbp1(75-215) (partial_amino_acid_deletion, Not assayed or wild type, microscopy) PMID:10397757
- sds23 (protein sds23): sds23delta (deletion, microscopy) PMID:35924983
- pkd2 (plasma membrane TRP-like calcium ion channel Pkd2): pkd2+ (wild_type, Knockdown, microscopy) PMID:31116668
- amk2 (serine/threonine protein kinase AMPK (beta) regulatory subunit Amk2): amk2delta (deletion, microscopy) PMID:35924983
- mcm2 (MCM DNA helicase complex subunit Mcm2): nda1-KM376 (unknown, Not assayed or wild type, microscopy) PMID:8838655
- trx1 (thioredoxin Trx1): trx1delta (deletion, microscopy) PMID:24268782
- tor2 (TORC1 serine/threonine protein kinase Tor2): tor2-51 (unknown, Not assayed or wild type, microscopy) PMID:26152587
- vps45 (vacuolar sorting protein Vps45): vps45delta (deletion, microscopy) PMID:17287531
- cyr1 (adenylate cyclase): cyr1delta (deletion, microscopy) PMID:11739717
- mid1 (anillin-related medial ring protein Mid1): mid1-(1-100)-(401-800) (partial_amino_acid_deletion, Not assayed or wild type, microscopy) PMID:22427686; mid1-(1-100)-(401-920) (partial_amino_acid_deletion, Not assayed or wild type, microscopy) PMID:22427686; mid1-helix*-Cter (amino_acid_deletion_and_mutation, Overexpression, microscopy) PMID:15572668; 1 more
- cdc16 (two-component GAP Cdc16): cdc16-116 (amino_acid_mutation, Not assayed or wild type, microscopy) PMID:30853434
- mip1 (WD repeat-containing protein): mip1-310 (unknown, Not assayed or wild type, microscopy) PMID:26152587
- ppr10 (protein Ppr10): ppr10delta (deletion, microscopy) PMID:38272226
- wat1 (TOR complex subunit Wat1): wat1delta (deletion, microscopy) PMID:36481249

Further genes annotated to more specific terms (7):
- glo1 (glyoxalase I glo1)
- srk1 (MAPK-activated protein kinase Srk1)
- pcf1 (histone H3-H4 chaperone, CAF assembly factor (CAF-1) complex subunit A Pcf1)
- ark1 (aurora kinase)
- ofd1 (2-oxoglutarate and Fe(2+) dioxygenase domain-containing protein 1)
- ptc4 (mitochondrial serine/threonine protein phosphatase PP2C catalytic subunit Ptc4)
- cnp1 (centromere-specific histone H3 CENP-A)

Identifier: FYPO:0001130
Synonyms: increased protein localisation to nucleus during vegetative growth
Parent terms: is a abnormal protein localization to nucleus during vegetative growth; is a increased protein localization to nucleus
Child terms with annotated genes: increased protein localization to nucleus during cellular response to hydrogen peroxide (1); increased protein localization to nucleus during cellular response to methylglyoxal (1); increased protein localization to nuclear periphery (2); increased protein localization to nucleus during cellular response to hydroxyurea (1); increased protein localization to nucleus during cellular response to osmotic stress (1); increased protein localization to nucleus during hypoxia (1)
